Organism: Bos taurus
Source: Gene Ontology annotations
Aspect: biological process
Evidence codes: IBA biological aspect of ancestor; IEA electronic annotation; ISS sequence or structural similarity

Genes annotated directly (6):
- NPPA (natriuretic peptide A): involved in, IEA
- ADIPOQ (adiponectin, C1Q and collagen domain containing): involved in, ISS
- NOS2 (nitric oxide synthase 2): involved in, IBA
- APLN (apelin): involved in, ISS
- NOS3 (nitric oxide synthase 3): involved in, IBA
- SCPEP1 (serine carboxypeptidase 1): involved in, IEA

Further genes annotated to more specific terms (6):
ADRB1 GPR37L1 NPPB BMPR2 ADRB2 ADRB3

GO term: negative regulation of blood pressure
Any process in which the force of blood traveling through the circulatory system is decreased.
Identifier: GO:0045776
Synonyms: down regulation of blood pressure; down-regulation of blood pressure; downregulation of blood pressure
Parent terms: is a regulation of blood pressure
Child terms with annotated genes: negative regulation of systemic arterial blood pressure (7)
